# Toll-like receptor 1-Toll-like receptor 2 protein complex (GO:0035354)

Organism: Mus musculus
Source: miEAA, GO Annotations indirect mature

microRNAs (1):
mmu-miR-124-3p
